Transcription factor: ZNF550 (zinc finger protein 550)
Species: Homo sapiens
Database: ChEA3 tissue library, innate immunity
Content: genes co-expressed with the factor in samples of this tissue

Co-expressed genes (300):
RP11-252I14.2, C4orf50, RP11-349G13.1, DUTP2, RP11-351O1.4, ZNF736P9Y, MTCO2P23, S100G, MTCO1P23, MTATP6P23, SLC25A6P3, SNRPEP7, RP11-585F1.8, DYNLL1P7, RP11-134E15.1, RP11-746M1.8, SPTLC1P5, RP5-961K14.1, RP11-5G18.2, RP11-368P15.1, RP11-413E1.2, CTB-88F18.4, OSTCP6, HMGB3P6, TRGVB,
PCNPP1, RP11-507K13.6, GAPDHP45, CTD-3105H18.4, GAPDHS, AC114755.7, RP11-278L15.7, RP11-361F15.5, HNRNPA1P70, RP5-1049G16.4, RPL7P46, SNRPGP18, RP1-34B20.4, AC138645.1, CDC20, BCAS2P1, AC013267.1, RP11-120J4.1, PSMA2P3, IRX4, RP11-113K21.1, AC009120.3, RP11-707G14.8, CCNB2P1, L34079.2,
AMY1B, NLRP5, AMY1A, RP1-209B5.2, MC5R, CTD-3107M8.2, ACTBP12, CHCHD2P11, UNC5CL, RP11-799D4.1, KIF24, RP11-139K1.2, RP13-383K5.4, DPPA2, RP11-490D19.8, RP1-181J22.1, RP3-401D24.1, NDUFA9P1, RPSAP57, RP1-28C20.1, CTC-281F24.2, ST13P11, HMGN2P32, CIDEC, HMGB2P1,
PGAM1P10, MOCS3, ANAPC1P1, CTD-2518G19.1, RPL23AP63, TTLL2, ATP8B5P, HNRNPA1P61, RP11-46A10.8, KIF20A, RP11-3L10.3, AC002069.5, DEPDC1B, CTD-3105H18.14, TROAP, ZNF890P, PTTG3P, AKR7L, ZNF723, RP1-232L24.4, SCMH1, AC025750.5, RP11-26H16.1, RNF26, AC093106.4,
ZNF845, RPL7P33, RP11-343C2.9, MEAK7, UBE2CP2, RP11-79P5.3, RPS24P6, RP11-420H19.3, KRT17P7, ZNF732, ACP6, RP11-506B6.7, KLHL8, AC254944.1, PRDM6, ZNF45, ARSF, CBY3, RP11-430C7.2, COX7B2, IFITM9P, RP11-509M23.1, ARL4AP2, AKR1E2, AC243945.1,
AC104843.3, PTTG1, SCGB1A1, RP11-522B15.6, CRB3, HMGB1P1, HNRNPA1P2, RP11-40H20.5, RP11-1396O13.2, RTBDN, RP11-467I20.3, KRT17P5, COX19, HMGB2, PPIAP32, SLC4A1APP1, SSX1, RP11-347C18.1, KANSL2, RPL17P50, HNRNPA1P37, RP11-475E11.2, ATP6V1E1P1, FRG1GP, CCNB2,
ENPP7P1, ZNF3, RPL29P25, GAPDHP23, RP11-119H12.1, ZNF625, FRG1DP, GAPDHP20, PHB1P21, DCP1B, ZW10, ADAM20, RP4-612B15.2, SLC7A5P2, RP1-273G13.1, GOT1, CENPE, RP11-514P8.7, CTD-2290C23.1, TPK1, ETAA1, FAM24B, NPRL2, ZNF354A, AC243687.1,
ABBA01000934.1, AC129778.2, TCEAL6, HNRNPA1P71, KB-226F1.4, RPS6P25, RP11-462L8.2, RP11-156P1.2, HNRNPA3P9, KNG1, SMURF2P1, H3C4, AP001052.1, SPDYE20P, DDX12P, GUSBP1, RPL7P24, CH507-9B2.5, CTD-2583A14.10, ZNF823, SERPINB5, RP5-1147A1.1, TRIP13, ATP5MFP6, RPL21P40,
DMBT1L1, NPM1P12, ANKRD20A8P, PPP1R1C, MTIF2, RP11-330L19.2, GAL3ST1, SIRPD, SLC25A6P2, AC004453.8, AC090804.1, KIF4A, RP11-378G13.2, RPL5P14, GOLPH3L, OR7A5, EXD1, NPFFR2, RBBP4P3, AC010412.1, AC022405.1, RP4-641G12.4, GPS2P1, LLGL2, RPL23AP64,
CEP95, DPAGT1, PRIM2, AC024560.3, DUS4L, SLC35G2, WDR45BP1, ALG10, ANXA2P3, PPHLN1, RPS2P4, CEACAM5, AC079834.1, RBMX, C8orf44-SGK3, PIBF1, LZTFL1, SNRPA1, RP11-134K1.2, AC138517.6, CILK1, H1-12P, HMGN2, PABPC1P3, ZBTB35,
ZNF224, TCAM1P, CTC-359D24.3, GORASP2, ZNF764, CTAGE11P, RP11-56B16.2, ZNF682, DDX50P2, RPL36AP45, MTPAP, CNKSR1, ZNF146, AC007325.1, HCFC1, RPL13AP2, CH17-264B6.4, ERAL1, KRTAP9-6, FCN2, METTL14, PPME1, AC068044.1, TFAP2E, SPDYE4,
NEK2, PMS2P5, CX3CR1, SPRYD4, TMPRSS12, AL356585.1, AL356585.2, CTD-2331H12.8, DHODH, HMGN2P21, HDGFP1, WDR73, RBBP5, RP11-256G5.1, C11orf71, SNTN, TCTN2, HNRNPA1P26, UQCC1, KIFC1, PIGW, CNN2P4, BUB1B, SPMIP8, TMEM239
